# cervicitis

Organism: Homo sapiens
Source: Rat Genome Database disease ontology annotations
Evidence codes: IEP expression pattern

A cervix disease that is characterized by inflammation of the cervix.

Genes annotated directly (1):
- MIR21 (microRNA 21): IEP PMID:26010154

Further genes annotated to more specific terms (1):
- IL32 (interleukin 32)

Identifier: DOID:2568
Synonyms: cervicitides; uterine cervicitis
Parent terms: is a cervix disease
Child terms with annotated genes: chronic cervicitis (1)
